Proton-coupled monocarboxylate transport
Homo sapiens, miEAA, miRPathDB Reactome mature

microRNAs (3):
- hsa-miR-892c-5p
- hsa-miR-7160-3p
- hsa-miR-506-5p
